microvillus membrane
Canis lupus familiaris, Gene Ontology annotations

The portion of the plasma membrane surrounding a microvillus.

Identifier: GO:0031528
Parent terms: is a cell projection membrane; part of microvillus
Aspect: cellular component
Evidence codes: IBA biological aspect of ancestor; IEA electronic annotation; ISS sequence or structural similarity

Genes annotated directly (4):
- AMN1 (antagonist of mitotic exit network 1 homolog): is active in, IEA
- CUBN (cubilin): is active in, IEA
- PDPN (podoplanin): located in, ISS; IEA
- PODXL (podocalyxin like): is active in, IBA | located in, IEA; ISS

Genes annotated directly: located in, IEA (12):
CDHR2, CDHR5, CTNNB1, ITGAV, PROM1, PROM2, PTPRH, SLC38A4, SLC6A6, SLC7A11, SLC7A5, SLC7A8
